Compound: 1-AMINO-2,4-DIBROMOANTHRAQUINONE
Species: Homo sapiens
Database: DSigDB
Evidence: PubChem bioassay activity

Targets (1):
- AHR (aryl hydrocarbon receptor): AhR Potency (uM) 3.36716 uM; Potency 7.2543 uM
